GO term: ubiquitin-like protein ligase binding
Species: Macaca mulatta
Database: Gene Ontology annotations
Description: Binding to a ubiquitin-like protein ligase, such as ubiquitin-ligase.
Identifier: GO:0044389
Synonyms: E3 protein ligase binding; small conjugating protein ligase binding
Parent terms: is a enzyme binding
Child terms with annotated genes: ubiquitin protein ligase binding (238)
Aspect: molecular function
Evidence codes: IBA biological aspect of ancestor; IEA electronic annotation

Genes annotated directly (2):
- DDRGK1 (DDRGK domain containing 1): enables, IBA; IEA
- PARP9 (poly(ADP-ribose) polymerase family member 9): enables, IBA; IEA

Genes annotated directly: enables, IBA (6):
F6TMI7, JPT1, LOC699185, LOC712329, SUMO1, SUMO3

Genes annotated directly: enables, IEA (16):
- TLR3 (toll like receptor 3)
- VCP (valosin containing protein)
- STAT1 (signal transducer and activator of transcription 1)
- STAM (signal transducing adaptor molecule)
- DTX3L (deltex E3 ubiquitin ligase 3L)
- HGS (hepatocyte growth factor-regulated tyrosine kinase substrate)
- CCNB1 (cyclin B1)
- CEBPB (CCAAT enhancer binding protein beta)
- JUN (Jun proto-oncogene, AP-1 transcription factor subunit)
- PRR7 (proline rich 7, synaptic)
- CDK5RAP3 (CDK5 regulatory subunit associated protein 3)
- STAT2 (signal transducer and activator of transcription 2)
- USP13 (ubiquitin specific peptidase 13)
- ITCH (itchy E3 ubiquitin protein ligase)
- TRIP4 (thyroid hormone receptor interactor 4)
- PTPRN (protein tyrosine phosphatase receptor type N)

Further genes annotated to more specific terms (235):
MUL1, ERLIN2, CAMLG, FATE1, GGN, AICDA, PYHIN1, PRKAR1A, MC4R, DAZAP2, TRIOBP, HM13, PIAS1, EIF4E2, CUL1, SFXN2, HSPA1L, HSP90AB1, JKAMP, HSPA8, SLF1, UBE2A, LRPPRC, AXIN2, RELA,
RNF20, CUL4B, CACUL1, RBX1, MYOD1, UBOX5, CASP8, TRAF1, SHPRH, MDM2, UBE2T, SMC6, EGFR, LOC712294, SPOPL, HDAC6, CUL3, PINK1, CUL9, TRIB2, RB1, KCNH2, PRKAR2A, TGFBR1, UBE2J1,
NLK, BCL10, FHIT, ANKRA2, TRIM28, DBT, CUL4A, TXNIP, DERL1, RPA2, LAPTM4B, TP53, GABARAPL2, NEK6, TRAF4, ERBB3, BAG4, RAD51D, SMAD3, JAK1, TNFRSF14, GLMN, CASP10, FANCL, FAF1,
UBE2B, PER1, AMBRA1, MAGEC2, WRAP53, GABARAPL1, EGR2, RNF186, SMAD5, PIAS4, SMAD2, YOD1, MFN2, LIMK1, LAPTM5, TRAF3, ACVR1B, WFS1, BAG5, PAX6, NFE2L2, F7HI62, KDM4A, TSG101, GPR37,
HSPA5, FZD5, SMAD7, STX8, PACRG, CUL7, FBXW7, FAF2, SCN5A, CUL2, SYT11, RHOBTB3, BCL2, SKI, USP2, TCP1, UBXN1, RTN4, CALR, FZD4, SMG5, FOXO1, KCNQ1, TRAF5, USP25,
SPART, UBXN7, SLF2, ACTG1, MID1, TUBB, TMBIM6, HLTF, DNAJA1, PIAS2, TNFRSF1B, ELOB, NAE1, PRKN, PRDX6, MAP1LC3B, RPL5, BRCA1, CDKN1A, UBE2K, UQCRC1, RIPK1, PSMD1, ERLIN1, NGFR,
RNF34, NKD2, FZD8, YWHAE, MOAP1, MAP1LC3A, HSP90AA1, A0A1I7Q488, MFHAS1, FZD6, RRAGA, APC, TPI1, PLPBP, SMAD1, CUL5, PATZ1, CXCR4, SMAD6, TANK, SNX9, BAG1, CD40, UBE2G1, HSPA9,
CACYBP, NFKBIA, CCDC50, LOC702827, GSK3B, APBB1, RNF31, IKBKE, A0A5F7ZC55, HIF1A, PER3, ARRB1, RAD18, RNF40, ARRDC1, BECN1, UBE2J2, DET1, CCT2, CLU, HSPBP1, MAP1LC3C, PPARGC1A, AUP1, SNCAIP,
PML, BAG6, PRKAR2B, GABARAP, SCAMP3, SQSTM1, VCL, CRK, TRAF2, RIGI, TRIB3, TRIM37, JAG1, FBXO7, F7C0Z6, XRCC5, RALB, CHEK2, PCBP2, AXIN1, BLZF1, PRR5L, ARIH1, DTX1, STING1,
YWHAZ, ARRB2, CASC3, UBE2N, IKBKG, BOK, DNM1L, RALA, LTBR, SPOP
